cell-cell junction
Bos taurus, Gene Ontology annotations

A cell junction that forms a connection between two or more cells of an organism; excludes direct cytoplasmic intercellular bridges, such as ring canals in insects.

Identifier: GO:0005911
Synonyms: intercellular junction
Parent terms: is a anchoring junction
Child terms with annotated genes: adherens junction (119); fascia adherens (4); gap junction (27); desmosome (24); paranodal junction (5); filtration diaphragm (3); apical junction complex (112); cell-cell contact zone (39); intercellular canaliculus (3); apical ectoplasmic specialization (1); tight junction (101)
Aspect: cellular component
Evidence codes: IBA biological aspect of ancestor; IEA electronic annotation; ISS sequence or structural similarity

Genes annotated directly: located in, IEA (86):
A0A3Q1M3R3, ACTB, ACTG1, ADD3, AFDN, AHI1, AJUBA, AKT1, AQP3, CADM3, CDH24, CDH4, CDH5, CLDN1, CLDN3, CLDN4, CLIC4, COL13A1, COPS3, CORO1A, CSK, CTNNA1, DAG1, DNMBP, DSG3,
DSP, ECT2, EPPK1, F11R, FAT1, FLOT1, FLRT1, FLRT2, FLRT3, GJA1, GJB3, GRB2, GRHL2, IQGAP1, IQGAP3, ITGAL, JAM2, JCAD, JUP, KIRREL1, LAMA1, LAT, LCK, LCP2, MAGI1,
MAPK15, MLC1, MYH2, NECTIN2, NECTIN3, NGFR, NPHP1, NPHP4, PAK2, PARD3, PCDH12, PDXP, PECAM1, PLEKHA7, PRKCD, PRKCH, PRKD1, PTPRJ, PTPRM, PTPRU, RAB13, RHO, RPGRIP1L, SCRIB, SH3KBP1,
SKAP1, SRC, STX3, SV2A, VANGL2, VAV1, WAS, WASF2, WDR1, XIRP2, YAP1

Genes annotated directly: is active in, IBA (24):
A0A3Q1MBT2, EPB41, EPB41L2, FRMD1, GIPC1, GIPC2, HEPACAM, IGSF11, KIRREL3, LIMS2, LIN7A, LIN7B, LIN7C, LOC101906045, LOC526149, LOC539323, LPXN, MPP1, MPP3, MPP7, NPHS1, PDZD11, TGFB1I1, TMEM47

Genes annotated directly: colocalizes with, IEA (4):
- ADAM17 (ADAM metallopeptidase domain 17)
- DSG1 (desmoglein 1)
- FGFR4 (fibroblast growth factor receptor 4)
- ITGA5 (integrin subunit alpha 5)

Genes annotated directly: is active in, IBA | located in, IEA (8):
EPB41L3, DES, AMTN, KIRREL2, MAGI3, FRS2, PTK7, RASIP1

Genes annotated directly: located in, ISS; IEA (5):
CD53 CLDN18 CTNNB1 PKP4 RAP1B

Genes annotated directly: located in, ISS (7):
ADGRL3, CDH1, CDH2, KRIT1, PAK1, PKP3, RAPGEF2

Further genes annotated to more specific terms (223):
MAP3K1, PANX3, E1BHK4, LUZP1, FAT3, CDH23, CCDC85C, MPDZ, PIK3CA, NRAP, CADM4, GJD2, ERBIN, FRMD4B, PDLIM7, PPP1CA, NEXN, CDH12, SAPCD2, CLDN8, CDH7, CLDN14, PDLIM4, PDCD6IP, SPECC1L,
AMOT, SPTBN4, DSC2, MSN, CLDN2, GJC1, DSC3, STRN, UBN1, ZYX, PARD6B, DSG4, TJP3, CDH13, LDB3, FZD5, CDH20, SGSM3, CLDN17, FLCN, DSG2, MARVELD2, BLOC1S6, TNK2, CLMP,
GJA4, AMOTL1, SCN4B, CDHR1, GJB4, WNK3, KLHL24, PTPN3, WWTR1, ABCB11, OCEL1, TRAF4, MAGI2, RND1, AJM1, POPDC3, LIMD1, ASH1L, CYTH1, SCN1A, CDH3, SCN5A, AHNAK, SSX2IP, PARD6A,
CLDN25, GJB2, NOTCH1, ITGB6, RIGI, AMOTL2, NF2, GJC2, FBF1, EVPL, CDH15, NECTIN4, LOC112444630, PARD3B, SMAD7, LSR, CRB1, GJA5, TMEM204, CXADR, NECTIN1, ADAM10, PDLIM2, VASP, TJP1,
ARHGAP17, NIBAN2, GJE1, TACSTD2, ARVCF, ATP1B1, GJA9, NHERF4, CLDN20, CDH18, RHOA, TRPC6, MXRA8, GSG1L2, GJB1, CLDN11, CCN3, CALB2, EFNA5, CLDN6, CRB2, SHROOM2, ARHGEF2, DLG5, FAT4,
CDH6, TBCD, VAPA, GJB5, FAT2, TLN1, CLDN23, IGSF5, GJA10, TSPAN33, SIRT2, KCNA5, CGNL1, DLL1, DSC1, FRMD5, EZR, A0AAA9TBX1, CGN, CLDN12, PLPP3, CTNND1, CCDC85B, ILDR2, ABCC2,
CNOT12, OCLN, CLDN16, SYMPK, EPCAM, FHOD1, TMIGD1, ANK3, CCDC85A, PALS1, PRX, PKP1, BMPR2, RDX, POPDC1, TGFBR1, KCNA2, CLDN10, GJA3, KIFC3, FRMD4A, ILDR1, GJC3, CTNNA3, PANX2,
B4GALT1, CDH10, CELSR1, AJAP1, VEZT, EPB41L5, PATJ, VCL, NDRG1, PDLIM3, FGFRL1, SLC31A1, TJP2, WTIP, CLDN15, CLDN5, LRRC7, FXYD1, GJA8, CNTNAP2, PPL, EHD4, GJB6, ASB17, CLDN9,
JAML, PANX1, CRB3, KAZN, ALOX15B, CLDN34, SH3BP1, PKP2, EPB41L4B, PDLIM1, CLDN19, STARD10, WNK4, EPB41L4A, ACTN1, OPALIN, RAP2C, JAG1, PNN, MPP4, CELSR3, CNTNAP1, CLDN7
